GO term: citrate transport
Species: Drosophila melanogaster
Database: Gene Ontology annotations
Description: The directed movement of citrate, 2-hydroxy-1,2,3-propanetricarboxylate, into, out of or within a cell, or between cells, by means of some agent such as a transporter or pore.
Identifier: GO:0015746
Parent terms: is a tricarboxylic acid transport
Child terms with annotated genes: mitochondrial citrate transmembrane transport (1)
Aspect: biological process
Evidence codes: IBA biological aspect of ancestor; IDA direct assay; ISS sequence or structural similarity

Genes annotated directly (5):
- Indy (I'm not dead yet): involved in, IDA PMID:12186628; IDA PMID:12391301; IBA
- CG7309 (uncharacterized protein): involved in, IBA
- sea (scheggia): involved in, IDA PMID:18515854
- CG33934 (uncharacterized protein): involved in, IBA
- Indy-2 (I'm not dead yet 2): involved in, IBA; ISS PMID:11118146
